Organism: Homo sapiens
Source: Rat Genome Database disease ontology annotations
Evidence codes: IAGP association of genotype and phenotype

Genes annotated directly (4):
- ABHD5 (abhydrolase domain containing 5, lysophosphatidic acid acyltransferase): IAGP from ClinVar PMID:22373837
- LAMB3 (laminin subunit beta 3): IAGP from ClinVar PMID:10577906
- PSTPIP1 (proline-serine-threonine phosphatase interacting protein 1): IAGP from ClinVar PMID:28492532
- SPINK5 (serine peptidase inhibitor Kazal type 5): IAGP from ClinVar PMID:11511292; IAGP from ClinVar PMID:25741868

Further genes annotated to more specific terms (9):
CSTA, DSP, FLG2, CDSN, CAST, KRT2, DSG1, SERPINB8, TGM5

Disease: Exfoliative Dermatitis
The widespread involvement of the skin by a scaly, erythematous dermatitis occurring either as a secondary or reactive process to an underlying cutaneous disorder (e.g., atopic dermatitis, psoriasis, etc.), or as a primary or idiopathic disease. It is often associated with the loss of hair and nails, hyperkeratosis of the palms and soles, and pruritus. (From Dorland, 27th ed)
Identifier: DOID:9006215
Synonyms: Dermatitis Exfoliativa; Erythroderma; Erythrodermas; Exfoliative Dermatitides
Parent terms: is a dermatitis; is a Eczematous Skin Diseases
Child terms with annotated genes: peeling skin syndrome (7); Congenital Erythroderma with Palmoplantar Keratoderma, Hypotrichosis, and Hyper-IgE (2)
